L-phenylalanine biosynthetic process
Dictyostelium discoideum, Gene Ontology annotations

The chemical reactions and pathways resulting in the formation of L-phenylalanine, the L-enantiomer of 2-amino-3-phenylpropanoic acid, i.e. (2S)-2-amino-3-phenylpropanoic acid.

Identifier: GO:0009094
Synonyms: L-phenylalanine anabolism; L-phenylalanine biosynthesis; L-phenylalanine formation; L-phenylalanine synthesis
Parent terms: is a aromatic amino acid biosynthetic process; is a erythrose 4-phosphate/phosphoenolpyruvate family amino acid biosynthetic process
Aspect: biological process
Evidence codes: IEA electronic annotation

Genes annotated directly (1):
- pah (phenylalanine 4-monooxygenase): involved in, IEA
